# Actinic keratosis

Organism: Homo sapiens
Source: Enrichr library Jensen DISEASES
Set type: genes associated with a disease
Resource: http://diseases.jensenlab.org/

Genes (9):
CRLF3, CALML3, TP53, SPINK9, KHDC1, TLR7, METRNL, EIF2D, PAQR8
